# histone H2B C-terminal K residue ubiquitin ligase activity

Organism: Macaca mulatta
Source: Gene Ontology annotations
Aspect: molecular function
Evidence codes: IEA electronic annotation

Catalysis of the transfer of a ubiquitin molecule to a histone 2B at the conserved C-terminal lysine (K) residue. The last K residue is at position 119 in fission yeast, 123 in budding yeast, and 120 in mammals.

Genes annotated directly (1):
- RNF20 (ring finger protein 20): enables, IEA

Identifier: GO:0140850
Synonyms: histone H2B conserved C-terminal lysine ubiquitin ligase activity; histone H2B-K120 ubiquitin ligase activity; histone H2BK120 ubiquitin ligase activity; histone ubiquitin ligase activity (H2B-K120 specific)
Parent terms: is a histone H2B ubiquitin ligase activity
